GO term: phosphatidylserine lysophospholipase A1 activity
Species: Caenorhabditis elegans
Database: Gene Ontology annotations
Description: Catalysis of the reaction: a 1-acyl-sn-glycero-3-phospho-L-serine + H2O = sn-glycero-3-phospho-L-serine + a fatty acid + H+.
Identifier: GO:0120560
Synonyms: phosphatidylserine lysophospholipase A1-type activity
Parent terms: is a lysophospholipase A1 activity
Aspect: molecular function
Evidence codes: IBA biological aspect of ancestor

Genes annotated directly (1):
- abhd-12 (Serine aminopeptidase S33 domain-containing protein): enables, IBA
